Organism: Macaca mulatta
Source: Gene Ontology annotations
Aspect: cellular component
Evidence codes: IBA biological aspect of ancestor; IEA electronic annotation

Genes annotated directly (1):
- CTNND1: part of, IEA

Genes annotated directly: part of, IBA; IEA (7):
APC APC2 CDH1 CDH2 CTNNA1 CTNNB1 JUP

Genes annotated directly: part of, IBA (22):
CDH10, CDH11, CDH12, CDH13, CDH15, CDH17, CDH18, CDH19, CDH20, CDH22, CDH23, CDH24, CDH26, CDH3, CDH4, CDH5, CDH6, CDH7, CDH8, CDH9, CTNNA2, DCHS1

GO term: catenin complex
Complex of peripheral cytoplasmic proteins (alpha-, beta- and gamma-catenin) that interact with the cytoplasmic region of uvomorulin/E-cadherin to connect it to the actin cytoskeleton.
Identifier: GO:0016342
Parent terms: is a plasma membrane protein complex; part of extrinsic component of plasma membrane
